# MP_ABNORMAL_ROSTRAL_CAUDAL_PATTERNING_OF_THE_SOMITES

Organism: Mus musculus
Source: MSigDB 2026.2.Mm, Mammalian Phenotype Ontology

anomaly in the developmental pattern of the somites along the axis that runs from the rostral to the caudal region of the body

Members (9):
- Efnb2 (ephrin B2)
- Ripply2 (ripply transcriptional repressor 2)
- Mesp2 (mesoderm posterior 2)
- Fn1 (fibronectin 1)
- Nog (noggin)
- Lfng (LFNG O-fucosylpeptide 3-beta-N-acetylglucosaminyltransferase)
- Dll3 (delta like canonical Notch ligand 3)
- Psen1 (presenilin 1)
- Qki (quaking, KH domain containing RNA binding)

Exact source: MP:0008530
